# proton motive force-driven mitochondrial ATP synthesis

Organism: Candida albicans SC5314
Source: Gene Ontology annotations
Aspect: biological process
Evidence codes: IBA biological aspect of ancestor; IEA electronic annotation

The chemical reactions and pathways resulting in the formation of ATP driven by transport of protons across a mitochondrial membrane to generate an electrochemical gradient (proton-motive force).

Genes annotated directly (3):
- CAALFM_C603130WA (uncharacterized protein): involved in, IBA
- ATP5 (F1F0 ATP synthase subunit 5): involved in, IBA
- ATP2 (F1F0 ATP synthase subunit beta): acts upstream of or within, IEA | involved in, IBA

Identifier: GO:0042776
Parent terms: is a proton motive force-driven ATP synthesis; part of oxidative phosphorylation
